# morula-stage conceptus (part 2 of 2)

Organism: Mus musculus
Source: Alliance of Genome Resources curated wild-type expression
Aspect: anatomical structure

Genes expressed here, continued:
- Nfe2l2 (nuclear factor, erythroid derived 2, like 2): (TS03, RT-PCR) PMID:20412781
- Nfkb2: (TS03, RT-PCR) PMID:20412781
- Nfkbia: (TS03, RT-PCR) PMID:20412781
- Nfya: (TS03, RT-PCR) PMID:20412781
- Nfyb: (TS03, RT-PCR) PMID:20412781
- Nfyc: (TS03, RT-PCR) PMID:20412781
- Nlrp14: (TS03, RT-PCR) PMID:17015433
- Nlrp2: (TS03, western) PMID:22295082; (TS03, RT-PCR) PMID:17015433; 1 more
- Nlrp4e: (TS03, RT-PCR) PMID:23708922
- Nlrp4f: (TS04, western) PMID:31575650; (TS04, RT-PCR) PMID:31575650; 1 more
- Nlrp4g: (TS04, western) PMID:23751860; (TS04, immunohistochemistry) PMID:25384339
- Nlrp5: (TS03, western) PMID:18057100; (TS03, RT-PCR) PMID:17015433
- Nlrp9b: (TS03, western) PMID:26411641
- Noc4l: (TS03, RT-PCR) PMID:28012024
- Nop2: (TS03, RT-PCR) PMID:26632338
- Notch1: (TS03, RT-PCR) PMID:15465494
- Notch2: (TS03, RT-PCR) PMID:15465494
- Notch4: (TS03, RT-PCR) PMID:15465494
- Npm1: (TS03, immunohistochemistry) PMID:20858271
- Npm2 (nucleophosmin/nucleoplasmin 2): (TS03, western) PMID:17044029
- Nr1d1 (nuclear receptor subfamily 1, group D, member 1): (TS03, RT-PCR) PMID:20412781
- Nr1d2: (TS03, RT-PCR) PMID:20412781
- Nr1h2: (TS03, RT-PCR) PMID:20412781
- Nr1h3: (TS03, RT-PCR) PMID:20412781
- Nr2f2: (TS03, RT-PCR) PMID:20412781
- Nr3c1 (nuclear receptor subfamily 3, group C, member 1): (TS03, RT-PCR) PMID:20412781
- Nr5a2: (TS03, RT-PCR) PMID:20412781; (TS03, RT-PCR) PMID:38386558
- Nr6a1 (nuclear receptor subfamily 6, group A, member 1): (TS03, RT-PCR) PMID:20412781
- Nrf1: (TS03, RT-PCR) PMID:15895466
- Nufip1: (TS03, RT-PCR) PMID:20412781
- Nup42: (TS03, RT-PCR) PMID:20412781
- Obox1: (TS03, RT-PCR) PMID:20412781
- Obox3: (TS03, RT-PCR) PMID:12204267
- Obox6: (TS03, RT-PCR) PMID:17676645
- Ociad1: (TS03, RT-PCR) PMID:37669129
- Oprd1: (TS03, RT-PCR) PMID:24855103
- Oprk1: (TS03, RT-PCR) PMID:24855103
- Oprm1: (TS03, RT-PCR) PMID:24855103
- Orc6: (TS03, RT-PCR)
- Otx2 (orthodenticle homeobox 2): (TS03, RT-PCR) PMID:20412781
- Ovol1: (TS03, RT-PCR) PMID:20412781
- Ovol2: (TS03, RT-PCR) PMID:20412781
- P2rx3: (TS03, RT-PCR) PMID:16998848
- Paf1: (TS03, RT-PCR) PMID:20412781
- Pafah1b1: (TS03, western) PMID:12950100
- Pals1: (TS04, RT-PCR) PMID:29155075; (TS03, RT-PCR) PMID:29155075
- Pard6b: (TS03, RT-PCR) PMID:16998848
- Pard6g: (TS03, RT-PCR) PMID:16998848
- Parp12: (TS03, RT-PCR) PMID:20412781
- Patj: (TS04, RT-PCR) PMID:29155075; (TS03, RT-PCR) PMID:29155075
- Patz1: (TS03, RT-PCR) PMID:20412781
- Pax6 (paired box 6): (TS03, RT-PCR) PMID:20412781
- Pbrm1: (TS03, RT-PCR) PMID:27869233; (TS03, RT-PCR) PMID:20412781
- Pbx2: (TS03, RT-PCR) PMID:20412781
- Pbx3 (pre B cell leukemia homeobox 3): (TS03, RT-PCR) PMID:20412781
- Pbx4: (TS03, RT-PCR) PMID:20412781
- Pcsk1: (TS03, RT-PCR) PMID:16163737
- Pcsk4 (proprotein convertase subtilisin/kexin type 4): (TS03, RT-PCR) PMID:16163737
- Pcsk5: (TS03, RT-PCR) PMID:16163737
- Pcsk6: (TS03, RT-PCR) PMID:16163737
- Pcsk7: (TS03, RT-PCR) PMID:16163737
- Pdcd4: (TS03, northern) PMID:9771644
- Pdgfra: (TS03, RT-PCR) PMID:18725515
- Pdlim1: (TS03, RT-PCR) PMID:20412781
- Pdpk1: (TS03, western) PMID:33052068
- Pds5b (PDS5 cohesin associated factor B): (TS03, RT-PCR) PMID:20412781
- Peg3: (TS03, RT-PCR) PMID:20412781
- Pemt (phosphatidylethanolamine N-methyltransferase): (TS03, RT-PCR) PMID:27869233
- Phc1 (polyhomeotic 1): (TS03, RT-PCR) PMID:20412781
- Phf1: (TS03, RT-PCR) PMID:20412781
- Phf10: (TS03, RT-PCR) PMID:20412781
- Phf13: (TS03, RT-PCR) PMID:20412781
- Phf14: (TS03, RT-PCR) PMID:20412781
- Phf2: (TS03, RT-PCR) PMID:20412781
- Phf20: (TS03, RT-PCR) PMID:20412781
- Phf20l1: (TS03, RT-PCR) PMID:20412781
- Phf21a: (TS03, RT-PCR) PMID:20412781
- Phf23: (TS03, RT-PCR) PMID:20412781
- Phf6: (TS03, RT-PCR) PMID:27869233
- Phf8: (TS03, RT-PCR) PMID:20412781
- Phtf1: (TS03, RT-PCR) PMID:20412781
- Pias1: (TS03, RT-PCR) PMID:20412781
- Pias2: (TS03, RT-PCR) PMID:20412781
- Pias3: (TS03, RT-PCR) PMID:20412781
- Pias4: (TS03, RT-PCR) PMID:20412781
- Pitrm1: (TS03, RT-PCR) PMID:15919778
- Pkd1: (TS03, RT-PCR) PMID:10213389
- Pkd2: (TS03, RT-PCR) PMID:10781953
- Pknox1: (TS03, RT-PCR) PMID:20412781
- Pla2g4c: (TS03, western) PMID:15950603
- Plagl2: (TS03, RT-PCR) PMID:20412781
- Plaur: (TS03, RT-PCR) PMID:7743917
- Plcg1 (phospholipase C, gamma 1): (TS03, RT-PCR) PMID:20412781
- Plxna1: (TS03, RT-PCR) PMID:20412781
- Plxnc1: (TS03, RT-PCR) PMID:20412781
- Pml: (TS03, RT-PCR) PMID:20412781
- Pms1: (TS03, RT-PCR) PMID:20412781
- Pmvk (phosphomevalonate kinase): (TS03, RT-PCR) PMID:16998848
- Pnldc1: (TS03, RT-PCR) PMID:27869233
- Pogz: (TS03, RT-PCR) PMID:20412781
- Polb: (TS03, RT-PCR) PMID:18784354
- Pold2: (TS03, RT-PCR); (TS03, RT-PCR) PMID:36528861
- Pole3: (TS03, RT-PCR) PMID:20412781
- Pole4: (TS03, RT-PCR) PMID:20412781
- Polg: (TS03, RT-PCR) PMID:15895466
- Polg2 (polymerase (DNA directed), gamma 2, accessory subunit): (TS03, RT-PCR) PMID:15895466
- Polr1a: (TS03, RT-PCR)
- Polr1d: (TS03, RT-PCR) PMID:33022126
- Polr1h: (TS03, RT-PCR) PMID:20412781
- Polr2f: (TS03, RT-PCR) PMID:37669129
- Polr3k: (TS03, RT-PCR) PMID:20412781
- Polrmt: (TS03, RT-PCR) PMID:15895466
- Pomt1: (TS03, RT-PCR) PMID:24297939
- Pomt2 (protein-O-mannosyltransferase 2): (TS03, RT-PCR) PMID:24297939
- Pou2f1 (POU domain, class 2, transcription factor 1): (TS03, RT-PCR) PMID:20412781
- Pou3f1: (TS03, RT-PCR) PMID:20412781
- Pou5f1: (TS03, RT-PCR) PMID:17242206; (TS03, RT-PCR) PMID:9649510; 10 more
- Ppan: (TS03, RT-PCR) PMID:35554497
- Ppara (peroxisome proliferator activated receptor alpha): (TS03, RT-PCR) PMID:20559753
- Ppard: (TS03, RT-PCR) PMID:20412781
- Ppia: (TS03, RT-PCR) PMID:37669129; (TS03, RT-PCR) PMID:20644252
- Ppp1r10: (TS03, RT-PCR) PMID:20412781
- Pprc1: (TS03, RT-PCR) PMID:22411706
- Prdm4: (TS03, RT-PCR) PMID:20412781
- Prdx2: (TS03, immunohistochemistry) PMID:19899112
- Prim1: (TS03, RT-PCR)
- Prpf4b: (TS03, RT-PCR)
- Prr14: (TS03, RT-PCR) PMID:20412781
- Prr3: (TS03, RT-PCR) PMID:20412781
- Prss23: (TS03, RT-PCR) PMID:15919778
- Prss28: (TS03, RT-PCR) PMID:11425330
- Prtn3: (TS03, RT-PCR) PMID:15919778
- Psmc4: (TS03, RT-PCR) PMID:15919778
- Psmd6: (TS03, RT-PCR) PMID:19129515
- Ptges: (TS03, RT-PCR) PMID:12080039
- Pthlh: (TS03, RT-PCR) PMID:22808183
- Ptpn18 (protein tyrosine phosphatase, non-receptor type 18): (TS03, RT-PCR) PMID:27869233
- Ptprv (protein tyrosine phosphatase receptor type V): (TS03, RT-PCR) PMID:8951793
- Pxn: (TS03, RT-PCR) PMID:20412781
- Rab13: (TS03, western) PMID:11025210; (TS04, RT-PCR) PMID:11025210
- Rac1 (Rac family small GTPase 1): (TS03, RT-PCR) PMID:14516655
- Ranbp2: (TS03, RT-PCR)
- Rb1: (TS03, RT-PCR) PMID:21519154
- Rb1cc1: (TS03, RT-PCR) PMID:37669129
- Rbbp4: (TS03, RT-PCR) PMID:32285100
- Rbm10: (TS03, RT-PCR) PMID:20412781
- Rbm26: (TS03, RT-PCR) PMID:20412781
- Rbm38: (TS03, RT-PCR) PMID:16930510
- Rbpj: (TS03, RT-PCR) PMID:15465494; (TS03, RT-PCR) PMID:20412781
- Rcor2: (TS03, RT-PCR) PMID:20412781
- Rela: (TS03, RT-PCR) PMID:20412781
- Rest: (TS03, RT-PCR) PMID:20412781
- Ret: (TS03, RT-PCR) PMID:19580811
- Rfx1: (TS03, RT-PCR) PMID:20412781
- Rfx2: (TS03, RT-PCR) PMID:20412781
- Rhbdf1: (TS03, RT-PCR) PMID:7589805
- Rhox5: (TS03, RT-PCR) PMID:20412781; (TS03, RT-PCR) PMID:20185572
- Rictor: (TS03, western) PMID:33052068
- Rif1: (TS03, RT-PCR) PMID:20412781
- Rmrp: (TS03, RT-PCR) PMID:15895466
- Rn18s: (TS03, RT-PCR) PMID:20858271; (TS03, RT-PCR) PMID:35554497
- Rnf114: (TS03, RT-PCR) PMID:20412781
- Rnf20 (ring finger protein 20): (TS03, RT-PCR) PMID:25740253
- Rogdi: (TS03, RT-PCR) PMID:20412781
- Rpl13a: (TS03, RT-PCR) PMID:37902531
- Rpl19: (TS03, RT-PCR) PMID:10426580
- Rpl3: (TS03, RT-PCR) PMID:16930510
- Rpl31: (TS03, RT-PCR) PMID:16930510
- Rpl7: (TS03, RT-PCR) PMID:15806558
- Rpl7l1: (TS03, RT-PCR) PMID:23211737
- Rps16 (ribosomal protein S16): (TS03, RT-PCR) PMID:15806558
- Rps6: (TS03, western) PMID:33052068
- Rps6kb1: (TS03, western) PMID:33052068
- Rps9: (TS03, RT-PCR) PMID:19129515
- Rptor: (TS03, western) PMID:33052068
- Rrp7a: (TS03, RT-PCR) PMID:23211737
- Rtn4: (TS03, RT-PCR) PMID:27869233
- Rxra: (TS03, RT-PCR) PMID:20412781
- Rxrb: (TS03, RT-PCR) PMID:20412781
- Sall1: (TS03, RT-PCR) PMID:20412781
- Sall4: (TS03, RT-PCR) PMID:20412781; (TS03, RT-PCR) PMID:24670652
- Sarnp: (TS03, RT-PCR) PMID:20412781
- Sart1: (TS03, RT-PCR) PMID:20412781
- Satb1: (TS03, RT-PCR) PMID:20412781
- Satb2: (TS03, RT-PCR) PMID:20412781
- Scp2: (TS03, RT-PCR) PMID:20559753
- Sdc4: (TS03, RT-PCR) PMID:16998848
- Sertad2: (TS03, RT-PCR) PMID:20412781
- Setd1a: (TS03, RT-PCR) PMID:24550110; (TS03, RT-PCR) PMID:21123813
- Setd1b: (TS03, RT-PCR) PMID:24550110; (TS03, RT-PCR) PMID:21123813
- Sf1: (TS03, RT-PCR) PMID:20412781
- Sf3b1: (TS03, RT-PCR) PMID:23211737
- Sf3b2: (TS03, RT-PCR) PMID:20412781
- Sf3b6: (TS03, RT-PCR) PMID:23211737
- Siah1a: (TS03, RT-PCR) PMID:22132158; (TS03, western) PMID:22132158
- Sin3a: (TS03, RT-PCR) PMID:15919778
- Sin3b: (TS03, RT-PCR) PMID:15919778
- Sirt1: (TS03, RT-PCR) PMID:20644252
- Sirt2: (TS03, RT-PCR) PMID:20644252
- Sirt3: (TS03, RT-PCR) PMID:20644252
- Sirt4: (TS03, RT-PCR) PMID:20644252
- Sirt5: (TS03, RT-PCR) PMID:20644252
- Sirt6: (TS03, RT-PCR) PMID:20644252
- Sirt7: (TS03, RT-PCR) PMID:20644252
- Skil: (TS03, RT-PCR) PMID:20412781
- Skp1: (TS03, RT-PCR) PMID:20412781
- Slc16a3: (TS03, RT-PCR) PMID:18385447
- Slc16a7: (TS03, RT-PCR) PMID:18385447
- Slc19a1: (TS03, RT-PCR) PMID:23904512
- Slc25a34: (TS03, RT-PCR) PMID:27869233
- Slc2a1: (TS03, western) PMID:10330100; (TS03, RT-PCR) PMID:30482269
- Slc2a3: (TS03, RT-PCR) PMID:9108057
- Slc35e2: (TS03, RT-PCR) PMID:27869233
- Slc46a1: (TS03, RT-PCR) PMID:23904512
- Slc6a20a: (TS03, RT-PCR) PMID:19029042
- Slc6a7: (TS03, RT-PCR) PMID:19029042
- Slc7a5: (TS03, RT-PCR) PMID:19193433
- Slc9a1: (TS03, RT-PCR) PMID:23677982; (TS03, RT-PCR) PMID:9590530
- Sltm (SAFB-like, transcription modulator): (TS03, RT-PCR) PMID:20412781
- Smad2: (TS03, RT-PCR) PMID:20412781
- Smad3: (TS03, RT-PCR) PMID:20412781
- Smad4: (TS03, RT-PCR) PMID:20412781
- Smad7: (TS03, RT-PCR) PMID:20412781
- Smarca2: (TS03, RT-PCR) PMID:20412781
- Smarca4: (TS03, RT-PCR) PMID:24670652
- Smarca5 (SNF2 related chromatin remodeling ATPase 5): (TS03, RT-PCR) PMID:20412781
- Smarcb1 (SWI/SNF related BAF chromatin remodeling complex subunit B1): (TS03, RT-PCR) PMID:20412781
- Smarcc1: (TS03, RT-PCR) PMID:20412781
- Smarcd1 (SWI/SNF related BAF chromatin remodeling complex subunit D1): (TS03, RT-PCR) PMID:20412781
- Smarcd2 (SWI/SNF related BAF chromatin remodeling complex subunit D2): (TS03, RT-PCR) PMID:20412781
- Smarce1: (TS03, RT-PCR) PMID:20412781
- Smim14: (TS03, RT-PCR) PMID:27869233
- Smn1: (TS03, RT-PCR) PMID:20412781; (TS03, western) PMID:35848514
- Smyd3: (TS04, RT-PCR) PMID:25918436
- Snai1: (TS03, RT-PCR) PMID:20412781
- Snapc4: (TS03, RT-PCR) PMID:20412781
- Snd1: (TS03, RT-PCR) PMID:23571754
- Snrpg: (TS03, RT-PCR) PMID:37669129
- Sohlh2: (TS03, RT-PCR) PMID:20412781
- Sox13: (TS03, RT-PCR) PMID:20412781
- Sox15: (TS03, RT-PCR) PMID:20412781
- Sox2: (TS03, RT-PCR) PMID:20412781
- Sox21: (TS03, RT-PCR) PMID:20412781
- Sp1: (TS03, RT-PCR) PMID:20412781; (TS03, RT-PCR) PMID:18983969
- Sp3: (TS03, RT-PCR) PMID:20412781
- Spic: (TS03, RT-PCR) PMID:20412781
- Spp1: (TS03, RT-PCR) PMID:9649510
- Src: (TS03, RT-PCR) PMID:21901128
- Srcap: (TS03, RT-PCR) PMID:20412781
- Srebf1: (TS03, RT-PCR) PMID:20412781
- Srf: (TS03, RT-PCR) PMID:20412781
- Ssb: (TS03, RT-PCR) PMID:15895466
- Ssrp1: (TS03, RT-PCR) PMID:20412781
- St14: (TS03, RT-PCR) PMID:15848395
- Stat3 (signal transducer and activator of transcription 3): (TS03, RT-PCR) PMID:20412781
- Stmn2: (TS03, RT-PCR) PMID:1438949
- Stmn3: (TS03, RT-PCR) PMID:27869233
- Stx2: (TS03, RT-PCR) PMID:15685636
- Suds3: (TS03, RT-PCR) PMID:23123966; (TS03, western) PMID:23123966
- Supt6: (TS03, RT-PCR) PMID:27869233
- Suv39h1: (TS03, RT-PCR) PMID:17015433; (TS03, RT-PCR) PMID:27869233
- Taf12: (TS03, RT-PCR) PMID:20412781
- Taf1d: (TS03, RT-PCR) PMID:37669129
- Taf6: (TS03, RT-PCR) PMID:20412781
- Tardbp: (TS03, RT-PCR) PMID:20014337
- Tbl1xr1: (TS03, RT-PCR) PMID:27869233
- Tbp: (TS03, RT-PCR) PMID:20412781
- Tbpl1: (TS03, RT-PCR) PMID:20412781
- Tbx20: (TS03, RT-PCR) PMID:20412781
- Tbx3: (TS03, RT-PCR) PMID:20412781
- Tcea1: (TS03, RT-PCR) PMID:20412781
- Tcea3: (TS03, RT-PCR) PMID:20412781
- Tcf12 (transcription factor 12): (TS03, RT-PCR) PMID:20412781
- Tcf20: (TS03, RT-PCR) PMID:20412781
- Tcf7: (TS03, RT-PCR) PMID:20412781
- Tcf7l2: (TS03, RT-PCR) PMID:20412781
- Tead1: (TS03, RT-PCR) PMID:20412781; (TS03, RT-PCR) PMID:18083014
- Tead2: (TS03, RT-PCR) PMID:9169843; (TS03, RT-PCR) PMID:20412781; 1 more
- Tead4: (TS04, RT-PCR) PMID:17913785; (TS03, RT-PCR) PMID:18083014; 1 more
- Tef: (TS03, RT-PCR) PMID:20412781
- Terf1: (TS03, RT-PCR) PMID:20412781
- Tes: (TS03, RT-PCR) PMID:20412781
- Tet1: (TS03, RT-PCR) PMID:24670652
- Tfam: (TS03, RT-PCR) PMID:15895466; (TS03, RT-PCR) PMID:20412781
- Tfap2a: (TS03, RT-PCR) PMID:20412781
- Tfap2c (transcription factor AP-2, gamma): (TS03, RT-PCR) PMID:20412781; (TS03, RT-PCR) PMID:16672719; 1 more
- Tfap2e: (TS03, RT-PCR) PMID:16672719
- Tfap4: (TS03, RT-PCR) PMID:20412781
- Tfb1m: (TS03, RT-PCR) PMID:15895466
- Tfb2m: (TS03, RT-PCR) PMID:15895466
- Tfcp2: (TS03, RT-PCR) PMID:20412781
- Tfcp2l1: (TS03, RT-PCR) PMID:20412781
- Tfdp1: (TS03, RT-PCR) PMID:20412781
- Tfdp2: (TS03, RT-PCR) PMID:20412781
- Tfe3: (TS03, RT-PCR) PMID:20412781
- Tfeb: (TS03, RT-PCR) PMID:20412781
- Tgif1: (TS03, RT-PCR) PMID:20412781
- Tgif2: (TS03, RT-PCR) PMID:20412781
- Tgm2: (TS03, northern) PMID:9771644
- Thap4: (TS03, RT-PCR) PMID:20412781
- Thap7 (THAP domain containing 7): (TS03, RT-PCR) PMID:20412781
- Thoc1: (TS03, RT-PCR) PMID:16705185
- Thoc2: (TS03, RT-PCR) PMID:24315442
- Thoc5: (TS03, RT-PCR) PMID:24315442
- Thra: (TS03, RT-PCR) PMID:20412781
- Timp1: (TS03, RT-PCR) PMID:7743917
- Timp2: (TS03, RT-PCR) PMID:7743917
- Timp3: (TS03, RT-PCR) PMID:7743917
- Tjp1: (TS03, RT-PCR) PMID:9169849; (TS04, RT-PCR) PMID:9169849
- Tjp2: (TS04, RT-PCR) PMID:18817772; (TS04, western) PMID:18817772
- Tktl1: (TS03, RT-PCR) PMID:24392079
- Tle3: (TS03, RT-PCR) PMID:20412781
- Tmx2: (TS03, RT-PCR)
- Toe1: (TS03, RT-PCR) PMID:20412781; (TS03, RT-PCR) PMID:36257135
- Tomm6: (TS03, RT-PCR) PMID:20412781
- Tor1aip2: (TS03, RT-PCR) PMID:22871540
- Tox4: (TS03, RT-PCR) PMID:20412781
- Trim24: (TS03, RT-PCR) PMID:20412781
- Trim25: (TS03, RT-PCR) PMID:10426580
- Trim28: (TS03, RT-PCR) PMID:20412781
- Trim43a: (TS03, RT-PCR) PMID:19703589
- Trim43b: (TS03, RT-PCR) PMID:19703589
- Trim43c: (TS03, RT-PCR) PMID:19703589
- Triml1: (TS03, RT-PCR) PMID:19156909; (TS03, western) PMID:19156909
- Trp53 (transformation related protein 53): (TS03, RT-PCR) PMID:20412781; (TS03, northern) PMID:9771644
- Trps1: (TS03, RT-PCR) PMID:20412781
- Tsc22d1: (TS03, RT-PCR) PMID:20412781
- Tsc22d4: (TS03, RT-PCR) PMID:20412781
- Ttf1 (transcription termination factor, RNA polymerase I): (TS03, RT-PCR) PMID:20412781
- Tut7: (TS03, RT-PCR) PMID:20412781
- Txnrd3 (thioredoxin reductase 3): (TS03, RT-PCR) PMID:27869233
- Ube2a: (TS03, RT-PCR) PMID:27869233
- Ubl5: (TS03, RT-PCR) PMID:37669129
- Ubp1: (TS03, RT-PCR) PMID:20412781
- Ubtf: (TS03, RT-PCR) PMID:20412781
- Ubtfl1: (TS03, RT-PCR) PMID:19915186; (TS03, western) PMID:19915186
- Uhrf1: (TS03, RT-PCR) PMID:20412781
- Unk: (TS03, RT-PCR) PMID:20412781
- Uri1 (URI1, prefoldin-like chaperone): (TS03, RT-PCR) PMID:19129515; (TS03, RT-PCR) PMID:20412781
- Use1: (TS03, RT-PCR) PMID:16939003
- Usf1: (TS03, RT-PCR) PMID:20412781
- Usf2: (TS03, RT-PCR) PMID:20412781
- Usp39: (TS03, RT-PCR) PMID:19129515
- Uspl1: (TS03, RT-PCR) PMID:27869233
- Utf1: (TS03, RT-PCR) PMID:20412781
- Vdac2: (TS03, RT-PCR) PMID:16998848
- Vezf1: (TS03, RT-PCR) PMID:20412781
- Vim: (TS03, RT-PCR) PMID:12128098
- Wbp4: (TS03, RT-PCR) PMID:20412781
- Wdr1 (WD repeat domain 1): (TS03, RT-PCR) PMID:27994054; (TS03, western) PMID:27994054
- Wdr43: (TS03, RT-PCR) PMID:37669129
- Wdr74 (WD repeat domain 74): (TS03, RT-PCR) PMID:21799883
- Wnt1: (TS03, RT-PCR) PMID:18351675
- Wnt10b (WNT family member 10B): (TS03, RT-PCR) PMID:15044261; (TS03, RT-PCR) PMID:18351675
- Wnt11: (TS03, RT-PCR) PMID:18351675
- Wnt16: (TS03, RT-PCR) PMID:18351675
- Wnt3: (TS03, RT-PCR) PMID:15044261; (TS03, RT-PCR) PMID:18351675
- Wnt3a: (TS03, RT-PCR) PMID:18351675
- Wnt4: (TS03, RT-PCR) PMID:15044261; (TS03, RT-PCR) PMID:18351675
- Wnt5b: (TS03, RT-PCR) PMID:15044261
- Wnt6 (WNT family member 6): (TS03, RT-PCR) PMID:15044261; (TS03, RT-PCR) PMID:18351675
- Wnt7a: (TS03, RT-PCR) PMID:18351675
- Wnt7b: (TS03, RT-PCR) PMID:15044261; (TS03, RT-PCR) PMID:18351675
- Wwtr1: (TS03, RT-PCR) PMID:19289085
- Xbp1 (X-box binding protein 1): (TS03, RT-PCR) PMID:20412781; (TS03, RT-PCR) PMID:19129515
- Xist (inactive X specific transcripts): (TS03, RT-PCR) PMID:7729597; (TS03, RT-PCR) PMID:20185572
- Xrcc6: (TS03, RT-PCR) PMID:20412781
- Yap1: (TS03, RT-PCR) PMID:19289085
- Yes1: (TS03, RT-PCR) PMID:21901128
- Yy1: (TS03, RT-PCR) PMID:20412781; (TS03, western) PMID:28682643
- Zbed4: (TS03, RT-PCR) PMID:20412781
- Zbed6: (TS03, RT-PCR) PMID:27869233
- Zbtb17: (TS03, RT-PCR) PMID:20412781
- Zbtb21: (TS03, RT-PCR) PMID:20412781
- Zbtb22: (TS03, RT-PCR) PMID:20412781
- Zbtb35: (TS03, RT-PCR) PMID:20412781
- Zbtb37: (TS03, RT-PCR) PMID:20412781
- Zbtb41 (zinc finger and BTB domain containing 41): (TS03, RT-PCR) PMID:20412781
- Zbtb43: (TS03, RT-PCR) PMID:20412781
- Zbtb44: (TS03, RT-PCR) PMID:20412781
- Zbtb46: (TS03, RT-PCR) PMID:20412781
- Zbtb48: (TS03, RT-PCR) PMID:20412781
- Zbtb7a (zinc finger and BTB domain containing 7a): (TS03, RT-PCR) PMID:20412781
- Zbtb7b: (TS03, RT-PCR) PMID:20412781
- Zbtb8b: (TS03, RT-PCR) PMID:20412781
- Zc3h10: (TS03, RT-PCR) PMID:20412781
- Zc3h13 (zinc finger CCCH type containing 13): (TS03, RT-PCR) PMID:20412781
- Zc3h15: (TS03, RT-PCR) PMID:20412781
- Zc3h4: (TS03, RT-PCR) PMID:33246328
- Zc3h8 (zinc finger CCCH type containing 8): (TS03, RT-PCR) PMID:20412781
- Zc3hav1: (TS03, RT-PCR) PMID:20412781
- Zdbf2: (TS03, RT-PCR) PMID:24589776
- Zdhhc13: (TS03, RT-PCR) PMID:20412781
- Zdhhc16: (TS03, RT-PCR) PMID:20412781
- Zdhhc17: (TS03, RT-PCR) PMID:20412781
- Zdhhc2: (TS03, RT-PCR) PMID:20412781
- Zdhhc20: (TS03, RT-PCR) PMID:20412781
- Zdhhc21: (TS03, RT-PCR) PMID:20412781
- Zdhhc24: (TS03, RT-PCR) PMID:20412781
- Zdhhc3: (TS03, RT-PCR) PMID:20412781
- Zdhhc4: (TS03, RT-PCR) PMID:20412781
- Zdhhc5: (TS03, RT-PCR) PMID:20412781
- Zdhhc7: (TS03, RT-PCR) PMID:20412781
- Zfhx3: (TS03, RT-PCR) PMID:20412781
- Zfp110: (TS03, RT-PCR) PMID:20412781
- Zfp13: (TS03, RT-PCR) PMID:20412781
- Zfp14: (TS03, RT-PCR) PMID:27869233
- Zfp143: (TS03, RT-PCR) PMID:20412781
- Zfp148: (TS03, RT-PCR) PMID:20412781
- Zfp160: (TS03, RT-PCR) PMID:20412781
- Zfp207: (TS03, RT-PCR) PMID:20412781
- Zfp212: (TS03, RT-PCR) PMID:20412781
- Zfp219: (TS03, RT-PCR) PMID:20412781
- Zfp236: (TS03, RT-PCR) PMID:20412781
- Zfp239: (TS03, RT-PCR) PMID:20412781
- Zfp260: (TS03, RT-PCR) PMID:20412781
- Zfp277: (TS03, RT-PCR) PMID:20412781
- Zfp280b: (TS03, RT-PCR) PMID:20412781
- Zfp280d: (TS03, RT-PCR) PMID:20412781
- Zfp282 (zinc finger protein 282): (TS03, RT-PCR) PMID:20412781
- Zfp292 (zinc finger protein 292): (TS03, RT-PCR) PMID:20412781
- Zfp296: (TS03, RT-PCR) PMID:20412781
- Zfp322a: (TS03, RT-PCR) PMID:20412781
- Zfp326: (TS03, RT-PCR) PMID:20412781
- Zfp334: (TS03, RT-PCR) PMID:20412781
- Zfp33b: (TS03, RT-PCR) PMID:20412781
- Zfp346: (TS03, RT-PCR) PMID:20412781
- Zfp35: (TS03, RT-PCR) PMID:20412781
- Zfp36: (TS03, RT-PCR) PMID:20412781
- Zfp367: (TS03, RT-PCR) PMID:20412781
- Zfp36l2: (TS03, RT-PCR) PMID:20412781
- Zfp37: (TS03, RT-PCR) PMID:20412781
- Zfp385a: (TS03, RT-PCR) PMID:20412781
- Zfp386: (TS03, RT-PCR) PMID:20412781
- Zfp397: (TS03, RT-PCR) PMID:20412781
- Zfp398: (TS03, RT-PCR) PMID:20412781
- Zfp410: (TS03, RT-PCR) PMID:20412781
- Zfp420: (TS03, RT-PCR) PMID:27869233
- Zfp426: (TS03, RT-PCR) PMID:20412781
- Zfp445: (TS03, RT-PCR) PMID:20412781
- Zfp446 (zinc finger protein 446): (TS03, RT-PCR) PMID:20412781
- Zfp451: (TS03, RT-PCR) PMID:20412781
- Zfp459: (TS03, RT-PCR) PMID:20412781
- Zfp472: (TS03, RT-PCR) PMID:20412781
- Zfp507: (TS03, RT-PCR) PMID:20412781
- Zfp512: (TS03, RT-PCR) PMID:20412781
- Zfp513: (TS03, RT-PCR) PMID:20412781
- Zfp52 (zinc finger protein 52): (TS03, RT-PCR) PMID:20412781
- Zfp553: (TS03, RT-PCR) PMID:20412781
- Zfp566: (TS03, RT-PCR) PMID:20412781
- Zfp57: (TS03, RT-PCR) PMID:20412781
- Zfp592: (TS03, RT-PCR) PMID:20412781
- Zfp593: (TS03, RT-PCR) PMID:20412781
- Zfp598: (TS03, RT-PCR) PMID:20412781
- Zfp599: (TS03, RT-PCR) PMID:20412781
- Zfp60: (TS03, RT-PCR) PMID:20412781
- Zfp609: (TS03, RT-PCR) PMID:20412781
- Zfp617: (TS03, RT-PCR) PMID:20412781
- Zfp622: (TS03, RT-PCR) PMID:20412781
- Zfp623: (TS03, RT-PCR) PMID:20412781
- Zfp638: (TS03, RT-PCR) PMID:20412781
- Zfp639: (TS03, RT-PCR) PMID:20412781
- Zfp64: (TS03, RT-PCR) PMID:20412781
- Zfp644: (TS03, RT-PCR) PMID:20412781
- Zfp65: (TS03, RT-PCR) PMID:20412781
- Zfp653: (TS03, RT-PCR) PMID:20412781
- Zfp654: (TS03, RT-PCR) PMID:20412781
- Zfp655 (zinc finger protein 655): (TS03, RT-PCR) PMID:20412781
- Zfp668: (TS03, RT-PCR) PMID:20412781
- Zfp68: (TS03, RT-PCR) PMID:20412781
- Zfp687: (TS03, RT-PCR) PMID:20412781
- Zfp7: (TS03, RT-PCR) PMID:20412781
- Zfp704: (TS03, RT-PCR) PMID:20412781
- Zfp710: (TS03, RT-PCR) PMID:20412781
- Zfp740: (TS03, RT-PCR) PMID:20412781
- Zfp750 (zinc finger protein 750): (TS03, RT-PCR) PMID:20412781
- Zfp759: (TS03, RT-PCR) PMID:20412781
- Zfp775: (TS03, RT-PCR) PMID:20412781
- Zfp788: (TS03, RT-PCR) PMID:20412781
- Zfp809: (TS03, RT-PCR) PMID:20412781
- Zfp810: (TS03, RT-PCR) PMID:20412781
- Zfp819: (TS03, RT-PCR) PMID:20412781
- Zfp830: (TS03, RT-PCR) PMID:20412781
- Zfp84: (TS03, RT-PCR) PMID:20412781
- Zfp871: (TS03, RT-PCR) PMID:20412781
- Zfp9: (TS03, RT-PCR) PMID:20412781
- Zfp944: (TS03, RT-PCR) PMID:20412781
- Zfp954: (TS03, RT-PCR) PMID:20412781
- Zfp979: (TS03, RT-PCR) PMID:20412781
- Zfpl1 (zinc finger like protein 1): (TS03, RT-PCR) PMID:20412781
- Zfr: (TS03, RT-PCR) PMID:20412781
- Zgpat: (TS03, RT-PCR) PMID:20412781
- Zhx3: (TS03, RT-PCR) PMID:20412781
- Zkscan1: (TS03, RT-PCR) PMID:20412781
- Zkscan14: (TS03, RT-PCR) PMID:20412781
- Zkscan17: (TS03, RT-PCR) PMID:20412781
- Zkscan6: (TS03, RT-PCR) PMID:20412781
- Zkscan8: (TS03, RT-PCR) PMID:20412781
- Zmat2: (TS03, RT-PCR) PMID:20412781
- Zmat3: (TS03, RT-PCR) PMID:20412781
- Zmat5: (TS03, RT-PCR) PMID:20412781
- Zmiz2: (TS03, RT-PCR) PMID:20412781
- Zmym2: (TS03, RT-PCR) PMID:20412781
- Zmynd11: (TS03, RT-PCR) PMID:20412781
- Zmynd8: (TS03, RT-PCR) PMID:20412781
- Zp4-ps: (TS03, RT-PCR) PMID:17015433
- Zrsr2-ps1 (zinc finger (CCCH type), RNA binding motif and serine/arginine rich 2, pseudogene 1): (TS03, RT-PCR) PMID:7729597
- Zscan10: (TS03, RT-PCR) PMID:16971461
- Zscan12: (TS03, RT-PCR) PMID:20412781
- Zscan20: (TS03, RT-PCR) PMID:20412781
- Zscan21: (TS03, RT-PCR) PMID:20412781
- Zscan5b: (TS03, RT-PCR) PMID:20412781
- Zup1: (TS03, RT-PCR) PMID:20412781
- Zwint: (TS03, RT-PCR)
- Zxdc: (TS03, RT-PCR) PMID:20412781
- Zyx: (TS03, RT-PCR) PMID:20412781

Further genes annotated to more specific terms (192):
Cstf1, Ddx1, Oog1, Dppa2, Mnat1, Sumo2, Khdc1a, Prkd1, Cxcl14, Lefty2, Adra2c, Lep, Zcchc8, Atrx, Elavl1, Smg6, Elavl2, Crebrf, Aplp2, Dazl, Taf8, Mir203, Gnai2, Platr4, Igfbp1,
Cdc25a, Bmp2, Ctnna1, Myh10, Gtf2ird1, Gata2, Crebbp, Etf1, Dsc2, Cers6, Igf2bp2, Mapk3, H1f0, Rbfox2, Tacc2, Wdr82, Kazn, Nsrp1, Hk2, Plekhg3, L3mbtl2, Kremen1, Padi4, Sumo1, DXPas34,
Zfp868, Xpo1, H1f8, Rybp, Tmem50b, Hoxb9, Khdc1b, Tnks, Prkcg, Kif11, Igfbp4, Bend3, Slc38a2, Cyp51, Lsm14b, Pdcd11, Foxo4, Prkcz, Tgfb2, Nup85, Prkca, Slc38a1, Actg1, Ptk2b, Skp2,
Padi1, Alkbh8, Mirg, Pfn1, Smg1, Fzr1, Eif2s2, Ptgs1, Nudt21, Prkcd, Zfp42, Daxx, Znhit1, Tppp3, Smchd1, Mapk1, Cdk12, Senp2, Padi3, H2bc1, Rian, Igfbp2, Cttn, Fos, Sumo3,
Prkci, Tnks2, Rtcb, H2ac1, Ddb1, Tgfb1, Tle6, Prmt5, Atp1a1, Rad51, Ptgs2, Slc6a19, Fut4, Pramel7, Hdac2, Pard6a, Mbtd1, Ell3, Nodal, Cd2ap, Dcaf13, Cacna1c, Aplf, Rpa2, Igfbp3,
Gpsm2, Dcpp1, Foxo3, Cpsf6, Padi2, Gnai1, Cpsf7, Crebzf, Hdac3, Ooep, Ube2i, Ptgis, Hoxa3, Fn1, Surf6, Slc6a4, Gmnn, Foxg1, Ace2, Tcf7l1, Itpkc, Grn, Bap1, Ugcg, Itga6,
Dppa4, L3mbtl1, Meg3, Ric8a, Shc1, Eras, Cat, 9430015G10Rik, Hjurp, Tgfbr1, Celf1, Hoxc9, Rag1, Bcl2l10, Tlr2, Ccnt1, Racgap1, Usp16, Ppp1r15b, Snai2, Rprd2, Vcp, Tgfbr2, H2ax, Ralgds,
Mfn2, Tgfb3, Casp8, Igfbp6, Lnx2, Cdk11b, Yaf2, Nucleolin, Hspa5, Tinagl1, Rnf2, Mcl1, Myh9, Cdk9, Tlr4, Tacc3, Pramel6

Identifier: EMAPA:36045
Parent terms: is a early conceptus
Child terms with annotated genes: second polar body (15); compacted morula (339)
